Gene set: SCABER
Species: Homo sapiens
Database: Harmonizome dataset COSMIC Cell Line Gene CNV Profiles
Set type: cell line
Association: gene-cell line associations by copy number variation of gene across cell lines
Measurement: copy number variation by microarray

High copy number (45):
DNTTIP2 SNORD21 SNORA66 GCLM DIPK1A RPL5 ABCA4 MIR760 EVI5 FNBP1L BCAR3 DR1 LOC100129046 MIG7 TMED5 CCDC18 ARHGAP29 LOC100131564 MTF2 MIR4693 PDGFD ARHGAP42 TRPC6 MIR3920 LOC101054525
PGR ANGPTL5 WTAPP1 MMP3 MMP12 MMP10 DCUN1D5 MMP13 MMP27 DYNC2H1 MMP8 MMP1 CEP126 YAP1 BIRC3 BIRC2 MMP7 CFAP300 TMEM123 MMP20

Low copy number (7):
- VCF2 (VCP nuclear cofactor family member 2)
- FOXP1 (forkhead box P1)
- SPIN4 (spindlin family member 4)
- WNK3 (WNK lysine deficient protein kinase 3)
- PHF8 (PHD finger protein 8)
- FAM120C (family with sequence similarity 120 member C)
- ALG1L2 (ALG1 chitobiosyldiphosphodolichol beta-mannosyltransferase like 2)
